Disease: congenital adrenal hyperplasia
Species: Saccharomyces cerevisiae S288C
Database: Alliance of Genome Resources disease annotations
Description: A steroid inherited metabolic disorder that is characterized by adrenal insufficiency and variable degrees of hyper or hypo androgyny manifestations resulting from steroidogenic enzyme deficiency.
Identifier: DOID:0050811
Synonyms: adrenal hypoplasia congenita; congenital adrenal hyperplasias
Parent terms: is a physical disorder; is a steroid inherited metabolic disorder; is a Adrenogenital Syndrome; is a adrenal gland disease
Evidence codes: IEA electronic annotation

Associated genes (3):
- PEP4 (proteinase A): marker via orthology, IEA based on REN (Hsa)
- POL2 (DNA polymerase epsilon catalytic subunit): implicated via orthology, IEA based on POLE (Hsa)
- NCP1 (NADPH--hemoprotein reductase): implicated via orthology, IEA based on POR (Hsa)
